LINC01952
Homo sapiens, Enrichr library lncHUB lncRNA Co-Expression

Set type: genes whose expression correlates most with the named gene across public RNA-seq samples
Resource: https://amp.pharm.mssm.edu/lnchub/

Genes (100):
- ALKBH7 (alkB homolog 7, RNA demethylase)
- ANAPC15 (anaphase promoting complex subunit 15)
- ARIH2OS (ARIH2 opposite strand lncRNA)
- ARL16 (ARF like GTPase 16)
- ARL6IP4 (ARF like GTPase 6 interacting protein 4)
- ATP5F1D (ATP synthase F1 subunit delta)
- ATP5ME (ATP synthase membrane subunit e)
- ATP5MF (ATP synthase membrane subunit f)
- AURKAIP1 (aurora kinase A interacting protein 1)
- BCL7C (BAF chromatin remodeling complex subunit BCL7C)
- BLOC1S1 (biogenesis of lysosomal organelles complex 1 subunit 1)
- BRICD5 (BRICHOS domain containing 5)
- BUD31 (BUD31 spliceosome associated protein)
- C11orf98 (chromosome 11 open reading frame 98)
- C19orf73 (chromosome 19 open reading frame 73)
- C6orf52 (chromosome 6 open reading frame 52)
- CCDC142 (coiled-coil domain containing 142)
- CCDC167 (coiled-coil domain containing 167)
- CDPF1 (cysteine rich DPF motif domain containing 1)
- CHCHD5 (coiled-coil-helix-coiled-coil-helix domain containing 5)
- CLDND2 (claudin domain containing 2)
- CNBD2 (cyclic nucleotide binding domain containing 2)
- COMMD4 (COMM domain containing 4)
- COPS9 (COP9 signalosome subunit 9)
- CUTA (cutA divalent cation tolerance homolog)
- DNAJC30 (DnaJ heat shock protein family (Hsp40) member C30)
- DNLZ (DNL-type zinc finger)
- DPM3 (dolichyl-phosphate mannosyltransferase subunit 3, regulatory)
- DUSP28 (dual specificity phosphatase 28)
- ELOB (elongin B)
- FDX2 (ferredoxin 2)
- FIS1 (fission, mitochondrial 1)
- FMC1 (formation of mitochondrial complex V assembly factor 1)
- GADD45GIP1 (GADD45G interacting protein 1)
- HINT2 (histidine triad nucleotide binding protein 2)
- IFI27L1 (interferon alpha inducible protein 27 like 1)
- LAMTOR4 (late endosomal/lysosomal adaptor, MAPK and MTOR activator 4)
- LBHD1 (LBH domain containing 1)
- LENG1 (leukocyte receptor cluster member 1)
- LRTOMT (leucine rich transmembrane and O-methyltransferase domain containing)
- LSMEM2 (leucine rich single-pass membrane protein 2)
- MBLAC1 (metallo-beta-lactamase domain containing 1)
- MCMDC2 (minichromosome maintenance domain containing 2)
- METTL26 (methyltransferase like 26)
- MRPL28 (mitochondrial ribosomal protein L28)
- MRPL52 (mitochondrial ribosomal protein L52)
- MRPL53 (mitochondrial ribosomal protein L53)
- MYL5 (myosin light chain 5)
- NAA38 (N-alpha-acetyltransferase 38, NatC auxiliary subunit)
- NDUFA11 (NADH:ubiquinone oxidoreductase subunit A11)
- NDUFA13 (NADH:ubiquinone oxidoreductase subunit A13)
- NDUFA3 (NADH:ubiquinone oxidoreductase subunit A3)
- NDUFA7 (NADH:ubiquinone oxidoreductase subunit A7)
- NDUFAF8 (NADH:ubiquinone oxidoreductase complex assembly factor 8)
- NDUFB1 (NADH:ubiquinone oxidoreductase subunit B1)
- NDUFB10 (NADH:ubiquinone oxidoreductase subunit B10)
- NDUFB11 (NADH:ubiquinone oxidoreductase subunit B11)
- NDUFB7 (NADH:ubiquinone oxidoreductase subunit B7)
- NDUFS8 (NADH:ubiquinone oxidoreductase core subunit S8)
- NPRL2 (NPR2 like, GATOR1 complex subunit)
- NSMCE1 (NSE1 component of SMC5/6 complex)
- OXLD1 (oxidoreductase like domain containing 1)
- PAM16 (presequence translocase associated motor 16)
- PAXX (PAXX non-homologous end joining factor)
- PET100 (PET100 cytochrome c oxidase chaperone)
- PEX39 (peroxisomal biogenesis factor 39)
- PGP (phosphoglycolate phosphatase)
- POLR2I (RNA polymerase II subunit I)
- POLR2J (RNA polymerase II subunit J)
- POP5 (POP5 ribonuclease P/MRP subunit)
- PPP1R35 (protein phosphatase 1 regulatory subunit 35)
- PTCD1 (pentatricopeptide repeat domain 1)
- REX1BD (required for excision 1-B domain containing)
- RNASEH2C (ribonuclease H2 subunit C)
- ROMO1 (reactive oxygen species modulator 1)
- RPS28 (ribosomal protein S28)
- SAC3D1 (SAC3 domain containing 1)
- SCAND1 (SCAN domain containing 1)
- SDHAF1 (succinate dehydrogenase complex assembly factor 1)
- SH2D7 (SH2 domain containing 7)
- SMDT1 (single-pass membrane protein with aspartate rich tail 1)
- SPATA45 (spermatogenesis associated 45)
- SURF2 (surfeit 2)
- TIMM8B (translocase of inner mitochondrial membrane 8 homolog B)
- TMA7 (translation machinery associated 7 homolog)
- TMEM256 (transmembrane protein 256)
- TMEM42 (transmembrane protein 42)
- TRIR (telomerase RNA component interacting RNase)
- TRPT1 (tRNA phosphotransferase 1)
- TSR3 (TSR3 ribosome maturation factor)
- TZMP1 (transition zone microprotein 1)
- UFSP1 (UFM1 specific peptidase 1)
- UQCC3 (ubiquinol-cytochrome c reductase complex assembly factor 3)
- UQCC5 (ubiquinol-cytochrome c reductase complex assembly factor 5)
- USE1 (unconventional SNARE in the ER 1)
- XTBD1 (XRN2 binding domain containing 1)
- YBEY (ybeY metalloendoribonuclease)
- ZMAT5 (zinc finger matrin-type 5)
- ZNF580 (zinc finger protein 580)
- ZNHIT1 (zinc finger HIT-type containing 1)
